# GO0034451 centriolar satellite

Organism: Mus musculus
Source: miEAA, miRWalk GO mature

microRNAs (4):
mmu-miR-15a-5p, mmu-miR-181a-5p, mmu-miR-223-3p, mmu-miR-340-5p
